# post-embryonic hemopoiesis

Organism: Mus musculus
Source: Gene Ontology annotations
Aspect: biological process
Evidence codes: IEA electronic annotation; IMP mutant phenotype; ISO sequence orthology

The stages of blood cell formation that take place after completion of embryonic development.

Genes annotated directly (7):
- Ahr (aryl-hydrocarbon receptor): involved in, IMP PMID:8692887
- Ercc1 (excision repair cross-complementing rodent repair deficiency, complementation group 1): acts upstream of or within, IMP PMID:15692571
- Jak2 (Janus kinase 2): involved in, IMP PMID:23544085
- Kat8 (K(lysine) acetyltransferase 8): involved in, IMP PMID:27827827
- Klf4 (Kruppel-like transcription factor 4 (gut)): involved in, IEA; ISO
- Myo1e (myosin IE): acts upstream of or within, IMP PMID:17143286
- Slc37a4 (solute carrier family 37 (glucose-6-phosphate transporter), member 4): acts upstream of or within, IMP PMID:12925567

Identifier: GO:0035166
Synonyms: post-embryonic haemopoiesis
Parent terms: is a hemopoiesis; part of post-embryonic development
